microRNA set: NONHSAG017238
Species: Homo sapiens
Database: miEAA, NPInter mature

microRNAs (2):
hsa-miR-326, hsa-miR-330-3p
